GO term: spindle pole body organization
Species: Schizosaccharomyces pombe
Database: Gene Ontology annotations
Description: A process that is carried out at the cellular level which results in the assembly, arrangement of constituent parts, or disassembly of the spindle pole body (SPB). The SPB is the microtubule organizing center in fungi, and is functionally homologous to the animal cell centrosome.
Identifier: GO:0051300
Synonyms: SPB organization; spindle pole body organisation
Parent terms: is a cell cycle process; is a microtubule organizing center organization
Child terms with annotated genes: spindle pole body duplication (5); spindle pole body separation (2); mitotic spindle pole body organization (3); meiotic spindle pole body organization (2)
Aspect: biological process
Evidence codes: IBA biological aspect of ancestor; ISO sequence orthology

Genes annotated directly (3):
- cam2 (myosin I light chain Cam2): involved in, IBA
- cam1 (calmodulin): involved in, IBA
- SPOM_SPAC1687.14C (calcium-binding protein): involved in, ISO

Further genes annotated to more specific terms (9):
ppc89 sfi1 nuf2 cut11 plo1 kms2 cut7 nda3 cdc31
